Organism: Mus musculus
Source: TFLink, small- and large-scale evidence (part 3 of 3)

Targets, continued:
Rab35, Rab36, Rab37, Rab39a, Rab39b, Rab3a, Rab3c, Rab3d, Rab3gap2, Rab40c, Rab43, Rab4b, Rab5b, Rab5c, Rab6a, Rab6b, Rab7, Rab8a, Rab8b, Rabep1, Rabep2, Rabepk, Rabgap1, Rabgap1l, Rabgef1,
Rabggta, Rabggtb, Rabif, Rabl2, Rabl3, Rac1, Rac3, Rack1, Rad17, Rad18, Rad23b, Rad50, Rad51, Rad51b, Rad51c, Rad54b, Rad54l, Rad9a, Rad9b, Radil, Rae1, Raet1e, Rai1, Rai14, Rala,
Ralbp1, Ralgapa1, Ralgapa2, Ralgapb, Ralgps1, Ralgps2, Raly, Ramac, Ramacl, Ramp2, Ranbp1, Ranbp17, Ranbp2, Ranbp3, Ranbp6, Ranbp9, Rangap1, Rangrf, Rap1a, Rap1b, Rap1gap, Rap1gap2, Rap1gds1, Rap2a, Rapgef2,
Rapgef3, Rapgef4, Rapgef6, Rapgefl1, Raph1, Rara, Rarb, Rarg, Rars2, Rasa1, Rasa2, Rasa3, Rasa4, Rasal1, Rasal2, Rasal3, Rasd1, Rasd2, Rasef, Rasgef1a, Rasgef1b, Rasgef1c, Rasgrf2, Rasl10a, Rasl10b,
Rasl11a, Rasl11b, Rasl12, Rasl2-9, Rassf1, Rassf3, Rassf4, Rassf5, Rassf7, Raver1, Raver2, Rb1, Rbak, Rbbp4, Rbbp5, Rbbp6, Rbbp7, Rbbp8, Rbbp9, Rbck1, Rbfa, Rbfox2, Rbis, Rbl2, Rbm10,
Rbm12b1, Rbm12b2, Rbm14, Rbm15, Rbm15b, Rbm17, Rbm18, Rbm19, Rbm20, Rbm22, Rbm24, Rbm25, Rbm26, Rbm27, Rbm3, Rbm33, Rbm34, Rbm38, Rbm39, Rbm4, Rbm48, Rbm4b, Rbm5, Rbm6, Rbm8a,
Rbms1, Rbmx, Rbmx2, Rbmxl1, Rbp7, Rbpj, Rbpms, Rbpms2, Rbsn, Rbx1, Rc3h1, Rcan2, Rcan3, Rcbtb2, Rcc2, Rccd1, Rce1, Rchy1, Rcl1, Rcn1, Rcn2, Rcor1, Rcor3, Rdh10, Rdh11,
Rdh13, Rdh5, Rdm1, Rdx, Rec8, Reck, Recql, Recql4, Recql5, Reep1, Reep2, Reep3, Reep5, Reep6, Relb, Relch, Rell2, Relt, Rem2, Repin1, Reps1, Rer1, Rere, Resf1, Rest,
Ret, Retreg1, Retreg2, Retreg3, Retsat, Rev1, Rev3l, Rex1bd, Rexo1, Rexo4, Rexo5, Rfc1, Rfc2, Rfc3, Rfc4, Rfc5, Rffl, Rfk, Rfng, Rft1, Rfwd3, Rfx1, Rfx2, Rfx3, Rfx5,
Rfx7, Rfxank, Rfxap, Rgcc, Rgl1, Rgl2, Rgma, Rgmb, Rgp1, Rgs12, Rgs14, Rgs16, Rgs19, Rgs2, Rgs20, Rgs22, Rgs3, Rgs7, Rgs8, Rgs9, Rgs9bp, Rhbdd2, Rhbdd3, Rhbdf1, Rhbdf2,
Rhbdl3, Rhbg, Rhcg, Rhebl1, Rhno1, Rhoa, Rhob, Rhobtb1, Rhof, Rhog, Rhoq, Rhot1, Rhot2, Rhpn1, Rhpn2, Ribc1, Ric1, Ric3, Ric8a, Ric8b, Rictor, Rigi, Rilp, Rilpl1, Rilpl2,
Rimkla, Rimklb, Rims2, Rims3, Rin1, Rin3, Ring1, Rint1, Riok2, Riox2, Ripk4, Ripor1, Ripor2, Ripply2, Ripply3, Rita1, Rlf, Rlim, Rln1, Rln3, Rmc1, Rmdn1, Rmi1, Rmi2, Rmnd1,
Rmnd5a, Rmnd5b, Rmp64, Rnase4, Rnaseh1, Rnaseh2a, Rnaseh2b, Rnaseh2c, Rnasek, Rnaset2a, Rnaset2b, Rnd1, Rnd2, Rnf10, Rnf103, Rnf11, Rnf113a1, Rnf114, Rnf115, Rnf121, Rnf122, Rnf123, Rnf125, Rnf126, Rnf128,
Rnf13, Rnf130, Rnf135, Rnf138, Rnf139, Rnf14, Rnf141, Rnf144a, Rnf144b, Rnf145, Rnf146, Rnf150, Rnf157, Rnf166, Rnf167, Rnf169, Rnf17, Rnf170, Rnf181, Rnf182, Rnf185, Rnf187, Rnf19a, Rnf2, Rnf20,
Rnf207, Rnf208, Rnf212, Rnf214, Rnf216, Rnf217, Rnf220, Rnf227, Rnf24, Rnf25, Rnf31, Rnf32, Rnf34, Rnf38, Rnf4, Rnf41, Rnf44, Rnf5, Rnf6, Rnf7, Rnf7l, Rnf8, Rnft1, Rnft2, Rngtt,
Rnh1, Rnmt, Rnpc3, Rnpepl1, Rnps1, Ro60, Robo1, Rock1, Rock2, Rom1, Ror1, Rora, Rp9, Rpa1, Rpa3, Rpain, Rpap1, Rpap2, Rpe, Rpf1, Rpgr, Rpgrip1, Rpgrip1l, Rpia, Rpl10,
Rpl11, Rpl13, Rpl13a, Rpl14, Rpl18, Rpl21, Rpl22, Rpl22l1, Rpl23, Rpl24, Rpl27, Rpl27a, Rpl28, Rpl29, Rpl3, Rpl30, Rpl34, Rpl35, Rpl35a, Rpl36a, Rpl37a, Rpl38, Rpl39, Rpl4, Rpl5,
Rpl6, Rpl7, Rpl7l1, Rpl9, Rplp0, Rplp1, Rplp2, Rpn1, Rpn2, Rpp21, Rpp25l, Rpp30, Rpp38, Rprd1a, Rprd1b, Rprd2, Rps10, Rps11, Rps12, Rps13, Rps14, Rps15a, Rps16, Rps17, Rps18,
Rps19, Rps19bp1, Rps2, Rps20, Rps21, Rps23, Rps24, Rps25, Rps26, Rps27, Rps27a, Rps27l, Rps28, Rps29, Rps3, Rps3a1, Rps5, Rps6, Rps6ka1, Rps6ka2, Rps6ka5, Rps6ka6, Rps6kb1, Rps6kb2, Rps6kc1,
Rps6kl1, Rps7, Rps8, Rptor, Rpusd4, Rraga, Rragb, Rragc, Rragd, Rras, Rras2, Rrbp1, Rreb1, Rrm2, Rrm2b, Rrp1, Rrp12, Rrp15, Rrp1b, Rrp36, Rrp7a, Rrp8, Rrp9, Rrs1, Rsad1,
Rsbn1l, Rsf1, Rsl24d1, Rsph3b, Rsph4a, Rspo4, Rspry1, Rsrc1, Rsrc2, Rsrp1, Rsu1, Rtbdn, Rtca, Rtf1, Rtf2, Rtkn, Rtkn2, Rtn1, Rtn2, Rtn4, Rtn4rl2, Rtraf, Rttn, Rubcn, Rubcnl,
Rufy1, Rufy2, Rufy3, Rufy4, Rundc1, Rundc3b, Runx1t1, Runx2, Rusc1, Rusc2, Rusf1, Ruvbl1, Ruvbl2, Rwdd1, Rwdd2a, Rwdd2b, Rwdd3, Rxfp2, Rxra, Rxylt1, Ryr2, S100a10, S100a6, S100pbp, S1pr2,
S1pr3, Saal1, Sac3d1, Sack1f, Sack1g, Sacs, Safb, Safb2, Sall4, Samd1, Samd10, Samd12, Samd15, Samd4, Samd8, Samhd1, Samm50, Samtor, Sanbr, Sap30, Sap30bp, Sap30l, Sapcd1, Sapcd2, Sar1a,
Sar1b, Saraf, Sarm1, Sarnp, Sars1, Sars2, Sart1, Sart3, Sash1, Sass6, Sat1, Satb1, Satb2, Sav1, Saxo2, Saxo6, Saysd1, Sbds, Sbf1, Sbf2, Sbno1, Sbno2, Sbspon, Sc5d, Scaf1,
Scaf11, Scaf4, Scaf8, Scamp2, Scamp3, Scamp4, Scamp5, Scand1, Scarb1, Scd1, Scd2, Scfd1, Scfd2, Scg3, Scg5, Scgn, Schip1, Sclt1, Scly, Scmh1, Scml2, Scml4, Scn1b, Scn2b, Scn3b,
Scn5a, Scn8a, Scn9a, Scnm1, Scnn1g, Sco2, Scp2, Scrt1, Sct, Scube1, Scube3, Scyl2, Scyl3, Sdad1, Sdc1, Sdccag8, Sdf2, Sdf4, Sdha, Sdhaf2, Sdhaf4, Sdhc, Sdhd, Sdk2, Sdr39u1,
Sec11a, Sec13, Sec14l1, Sec14l4, Sec16a, Sec22a, Sec22b, Sec22c, Sec23a, Sec23b, Sec23ip, Sec24a, Sec24b, Sec24c, Sec24d, Sec31a, Sec31b, Sec61a1, Sec61a2, Sec61b, Sec61g, Sec62, Sec63, Secisbp2, Seh1l,
Selenof, Selenoh, Selenoi, Selenok, Selenom, Selenoo, Selenos, Selenov, Sem1, Sema3b, Sema3c, Sema3f, Sema4a, Sema4b, Sema4c, Sema4d, Sema4g, Sema5a, Sema6a, Sema6c, Sema6d, Senp1, Senp2, Senp3, Senp6,
Senp7, Senp8, Sephs1, Sephs2, Septin10, Septin11, Septin2, Septin3, Septin7, Septin9, Serac1, Serbp1, Serf1, Serf2, Sergef, Serhl, Serinc1, Serinc3, Serinc4, Serinc5, Serp1, Serp2, Serpinb6a, Serpind1, Serpine2,
Serpini1, Sertad2, Sertad3, Sertad4, Sertm1, Sesn1, Sesn3, Set, Setbp1, Setd1a, Setd1b, Setd2, Setd3, Setd5, Setd6, Setmar, Setx, Sez6l2, Sf1, Sf3a1, Sf3a2, Sf3a3, Sf3b1, Sf3b2, Sf3b3,
Sf3b4, Sf3b6, Sfi1, Sfmbt1, Sfpq, Sfr1, Sfrp2, Sfswap, Sft2d1, Sft2d2, Sfxn2, Sfxn3, Sfxn4, Sfxn5, Sgcb, Sgf29, Sgip1, Sgk1, Sgk3, Sgms1, Sgms2, Sgo2, Sgo2b, Sgpl1, Sgsm1,
Sgsm2, Sgtb, Sh2b1, Sh2b2, Sh2b3, Sh2d5, Sh3bgrl2, Sh3bgrl3, Sh3bp1, Sh3bp2, Sh3bp4, Sh3bp5l, Sh3gl1, Sh3gl2, Sh3glb1, Sh3glb2, Sh3kbp1, Sh3rf1, Sh3rf3, Sh3yl1, Shank1, Shank2, Shank3, Sharpin, Shb,
Shbg, Shc1, Shc2, Shc3, Shc4, Shcbp1, Shcbp1l, Shd, Shf, Shfl, Shisa2, Shisa3, Shisa5, Shisa6, Shisa7, Shisa9, Shkbp1, Shld1, Shld2, Shmt1, Shoc2, Shpk, Shq1, Shroom2, Shroom3,
Siae, Siah1a, Siah1b, Siah2, Sidt1, Sidt2, Sigmar1, Sik2, Sik3, Sike1, Sim1, Simc1, Sin3a, Sin3b, Sinhcaf, Sipa1l1, Sipa1l3, Sir2l1, Siral2, Sirpa, Sirt1, Sirt2, Sirt3, Sirt4, Sirt6,
Sirt7, Siva1, Six1, Six4, Ska2, Ska3, Skap1, Skap2, Skic2, Skic3, Skic8, Skida1, Skil, Skor1, Skp1, Slain1, Slain2, Slbp, Slc10a3, Slc10a4-ps, Slc10a7, Slc11a2, Slc12a2, Slc12a5, Slc12a6,
Slc12a7, Slc12a8, Slc12a9, Slc13a3, Slc13a5, Slc14a1, Slc15a1, Slc15a4, Slc15a5, Slc16a13, Slc16a6, Slc19a1, Slc19a2, Slc19a3, Slc1a1, Slc1a2, Slc1a4, Slc1a5, Slc20a1, Slc20a2, Slc22a15, Slc22a23, Slc22a4, Slc22a5, Slc23a2,
Slc23a4, Slc24a2, Slc24a4, Slc25a1, Slc25a10, Slc25a11, Slc25a14, Slc25a15, Slc25a17, Slc25a19, Slc25a20, Slc25a21, Slc25a22, Slc25a23, Slc25a25, Slc25a26, Slc25a27, Slc25a28, Slc25a29, Slc25a3, Slc25a32, Slc25a35, Slc25a36, Slc25a38, Slc25a4,
Slc25a40, Slc25a42, Slc25a44, Slc25a46, Slc25a5, Slc25a51, Slc25a53, Slc26a2, Slc26a6, Slc27a2, Slc27a3, Slc27a4, Slc28a3, Slc29a1, Slc29a2, Slc29a3, Slc29a4, Slc2a1, Slc2a12, Slc2a13, Slc2a3, Slc2a4, Slc2a5, Slc2a7, Slc30a1,
Slc30a10, Slc30a3, Slc30a4, Slc30a5, Slc30a6, Slc30a7, Slc30a9, Slc31a1, Slc31a2, Slc33a1, Slc35a1, Slc35a2, Slc35a3, Slc35a5, Slc35b1, Slc35b4, Slc35c1, Slc35d1, Slc35d2, Slc35e1, Slc35e2, Slc35e3, Slc35f1, Slc35f6, Slc35g1,
Slc35h1, Slc36a4, Slc37a1, Slc37a2, Slc37a4, Slc38a1, Slc38a12, Slc38a2, Slc38a6, Slc38a8, Slc38a9, Slc39a13, Slc39a14, Slc39a3, Slc39a4, Slc39a6, Slc39a8, Slc3a2, Slc40a1, Slc41a1, Slc41a2, Slc43a1, Slc43a2, Slc44a5, Slc45a1,
Slc45a3, Slc45a4, Slc46a1, Slc47a1, Slc47a2, Slc49a4, Slc4a1ap, Slc4a2, Slc4a7, Slc4a8, Slc51a, Slc52a2, Slc52a3, Slc5a3, Slc5a6, Slc60a2b, Slc66a1, Slc68a2, Slc6a15, Slc6a17, Slc6a20a, Slc6a21, Slc6a3, Slc6a6, Slc6a7,
Slc6a8, Slc72a1, Slc75a1, Slc7a1, Slc7a3, Slc7a4, Slc7a5, Slc7a6, Slc7a7, Slc7a9, Slc8a2, Slc8b1, Slc9a1, Slc9a2, Slc9a5, Slc9a8, Slc9b1, Slc9d1, Slco3a1, Slco4a1, Slco4c1, Slco5a1, Slf1, Slf2, Slfn1,
Slirp, Slit1, Slit3, Slk, Slmap, Slpi, Sltm, Slu7, Slx1b, Slx4ip, Slx9, Smad1, Smad2, Smad3, Smad4, Smad5, Smad6, Smad7, Smad9, Smagp, Smap2, Smarca1, Smarca5, Smarcad1, Smarcal1,
Smarcc1, Smarcc2, Smarcd2, Smarcd3, Smc1a, Smc2, Smc3, Smc4, Smchd1, Smcr8, Smdt1, Smg1, Smg5, Smg6, Smg7, Smg8, Smim1, Smim10l1, Smim10l2a, Smim11, Smim13, Smim14, Smim17, Smim19, Smim29,
Smim30, Smim7, Smim8, Smndc1, Smoc2, Smox, Smpd2, Smpd3, Smpd4, Smpd5, Smpdl3b, Smtn, Smu1, Smurf1, Smurf2, Smyd3, Smyd4, Smyd5, Snai2, Snap29, Snap91, Snapc2, Snapc5, Snapin, Sncaip,
Sncb, Snd1, Sned1, Snhg11, Snhg16, Snph, Snrk, Snrnp200, Snrnp25, Snrnp27, Snrnp35, Snrnp40, Snrnp48, Snrnp70, Snrpa, Snrpa1, Snrpb, Snrpd1, Snrpd2, Snrpe, Snrpg, Snta1, Sntb2, Sntg1, Sntg2,
Snu13, Snupn, Snw1, Snx1, Snx10, Snx11, Snx12, Snx13, Snx14, Snx15, Snx16, Snx21, Snx24, Snx25, Snx29, Snx3, Snx30, Snx33, Snx4, Snx5, Snx7, Snx8, Snx9, Soat1, Sobp,
Socs1, Socs2, Socs3, Socs4, Socs5, Socs7, Sod1, Son, Sorbs2, Sorcs1, Sorcs2, Sord, Sos2, Sowahc, Sox11, Sox12, Sox13, Sox15, Sox17, Sox21, Sox30, Sox5, Sox6, Sox7, Sox8,
Sp1, Sp100, Sp2, Sp3, Sp4, Spa17, Spaca1, Spaca6, Spaca9, Spag1, Spag16, Spag4, Spag5, Spag6, Spag7, Spag9, Spart, Spast, Spata1, Spata13, Spata17, Spata2, Spata24, Spata3, Spata33,
Spata4, Spata6, Spata6l, Spats1, Spats2, Spats2l, Spc25, Spcs1, Spdef, Spdl1, Spdye4b, Specc1, Specc1l, Spef1, Spef1l, Speg, Spesp1, Spg11, Sphk1, Sphk2, Spic, Spidr, Spin1, Spin4, Spindoc,
Spink10, Spink2, Spint1, Spint2, Spmip7, Spmip8, Spns1, Spo11, Spock1, Spock2, Spock3, Spon2, Spout1, Spp1, Sppl2b, Sppl3, Spred1, Spred2, Spred3, Spring1, Spry4, Spryd4, Spryd7, Spsb1, Spsb2,
Spsb3, Spsb4, Sptb, Sptbn1, Sptbn4, Sptlc1, Sptlc2, Sptssa, Spty2d1, Sqle, Sqstm1, Sra1, Srcap, Srcin1, Srd5a1, Srd5a3, Srebf1, Srebf2, Srek1ip1, Srf, Srgap2, Srl, Srm, Srp19, Srp68,
Srp72, Srp9, Srpk1, Srpk2, Srpra, Srprb, Srr, Srrd, Srrm1, Srrm2, Srrm3, Srrm4, Srrt, Srsf1, Srsf10, Srsf11, Srsf12, Srsf2, Srsf3, Srsf4, Srsf5, Srsf6, Srsf7, Srsf9, Srxn1,
Ss18, Ss18l1, Ssb, Ssbp2, Ssbp3, Ssbp4, Ssc4d, Ssh1, Ssh2, Ssh3, Ssmem1, Ssna1, Sspn, Ssr1, Ssr2, Ssr3, Ssr4, Ssrp1, Sstr2, Ssu2, Ssu72, Ssx2ip, St13, St14, St3gal3,
St3gal4, St3gal5, St6gal2, St6galnac3, St6galnac4, St6galnac6, St7, St7l, St8sia1, St8sia2, St8sia3, St8sia4, St8sia5, Stag1, Stag2, Stag3, Stam, Stam2, Stambpl1, Stard13, Stard3, Stard3nl, Stard4, Stard5, Stard6,
Stard7, Stard8, Stat3, Stat5b, Stat6, Stau1, Stau2, Stbd1, Stc2, Steap1, Steap2, Steap3, Stil, Stim1, Stim2, Stimate, Stip1, Stk10, Stk11, Stk11ip, Stk16, Stk24, Stk25, Stk26, Stk3,
Stk31, Stk32a, Stk32b, Stk32c, Stk35, Stk36, Stk38, Stk38l, Stk39, Stk4, Stk40, Stkld1, Stmn1, Stmn2, Stn1, Stom, Stoml1, Stoml2, Ston1, Stox1, Stpg2, Stra6, Stra8, Strada, Strap,
Strbp, Strip1, Strip2, Strn3, Stt3a, Stt3b, Stx11, Stx16, Stx17, Stx18, Stx1a, Stx1b, Stx2, Stx4a, Stx5a, Stx6, Stx8, Stxbp2, Stxbp3, Stxbp4, Stxbp5, Stxbp5l, Stxbp6, Styk1, Styxl1,
Sub1, Sucla2, Suclg1, Suco, Suds3, Sufu, Sugct, Sugp1, Sugp2, Sugt1, Sulf1, Sult6b1, Sumf1, Sumf2, Sumo1, Sumo2, Sumo3, Sun1, Suox, Supt16, Supt20, Supt3, Supt4a, Supt5, Supt6,
Supt7l, Supv3l1, Surf1, Surf2, Surf4, Surf6, Susd3, Susd4, Susd5, Susd6, Suv39h1, Suv39h2, Suz12, Svil, Svop, Swap70, Swi5, Swsap1, Swt1, Syce1, Syce2, Sycp2, Sycp2l, Syf2, Sympk,
Syn2, Syn3, Syncrip, Syndig1, Syne2, Syne3, Syne4, Syngap1, Syngr1, Syngr2, Syngr4, Synj1, Synj2, Synj2bp, Synm, Synpo, Synpo2, Synrg, Sypl1, Sys1, Syt1, Syt11, Syt12, Syt14, Syt15,
Syt2, Syt3, Syt4, Syt7, Syt9, Syvn1, Szrd1, Szt2, T, Tab1, Tab2, Tab3, Tacc1, Tacc3, Tada2a, Tada2b, Tada3, Taf10, Taf11, Taf13, Taf15, Taf1a, Taf1b, Taf1d, Taf4,
Taf5, Taf5l, Taf6, Taf6l, Taf7, Taf8, Taf9, Taf9b, Tafa4, Tafa5, Tagln2, Tal2, Taldo1, Tamalin, Tanc1, Tanc2, Tango2, Taok1, Taok2, Taok3, Tap1, Tap2, Tapbp, Tapt1, Tarbp2,
Tars1, Tars3, Tas1r1, Tasor, Tasor2, Tasp1, Tatdn1, Tatdn2, Tatdn3, Tax1bp3, Taz, Tbc1d1, Tbc1d10a, Tbc1d10b, Tbc1d10c, Tbc1d12, Tbc1d13, Tbc1d14, Tbc1d16, Tbc1d17, Tbc1d19, Tbc1d2, Tbc1d20, Tbc1d23, Tbc1d24,
Tbc1d30, Tbc1d31, Tbc1d32, Tbc1d4, Tbc1d7, Tbc1d8, Tbc1d9b, Tbca, Tbcc, Tbccd1, Tbcd, Tbce, Tbcel, Tbck, Tbk1, Tbkbp1, Tbl1x, Tbl2, Tbl3, Tbp, Tbpl1, Tbrg1, Tbrg4, Tbx2, Tbx20,
Tbx21, Tbx4, Tcaf1, Tcaf2, Tcaim, Tcam1, Tcea1, Tcea2, Tcea3, Tceal8, Tceanc, Tceanc2, Tcerg1, Tcerg1l, Tcf12, Tcf15, Tcf24, Tcf25, Tcf3, Tcf4, Tcf7, Tcf7l2, Tcfl5, Tchp, Tcim,
Tcirg1, Tcl1b2, Tcof1, Tcp1, Tcp11, Tcp11l2, Tcta, Tctn1, Tctn3, Tdg, Tdh, Tdp1, Tdp2, Tdrd3, Tdrd5, Tdrd7, Tdrd9, Tdrkh, Tdrp, Tead2, Tead3, Tec, Tecpr1, Tecpr2, Tecr,
Tedc1, Tedc2, Teddm2, Tef, Tefm, Tek, Tekt1, Tektl1, Telo2, Ten1, Tenm2, Tenm4, Tent2, Tent4a, Tent4b, Tent5a, Tent5b, Tent5c, Tep1, Terf1, Terf2, Terf2ip, Tes, Tesk1, Tesmin,
Tet2, Tet3, Tex10, Tex12, Tex14, Tex15, Tex2, Tex22, Tex261, Tex264, Tex30, Tfam, Tfap2c, Tfap4, Tfb1m, Tfb2m, Tfcp2, Tfcp2l1, Tfdp2, Tfe3, Tfeb, Tfg, Tfip11, Tfpt, Tfrc,
Tgfa, Tgfb1, Tgfb1i1, Tgfb2, Tgfbr1, Tgfbr3, Tgfbrap1, Tgif1, Tgif2, Tgoln1, Tgs1, Tha1, Thada, Thap1, Thap11, Thap12, Thap2, Thap3, Thap4, Thap7, Thbd, Thbs1, Thbs4, Them4, Them7,
Themis, Themis2, Thg1l, Thnsl1, Thoc1, Thoc2, Thoc2l, Thoc3, Thoc6, Thoc7, Thra, Thrap3, Thrb, Thrsp, Thsd7a, Thsd7b, Thtpa, Thumpd3, Thyn1, Tia1, Tial1, Ticam2, Ticrr, Tifab, Tigar,
Tigd2, Tigd5, Timeless, Timm10, Timm10b, Timm17a, Timm17b, Timm21, Timm22, Timm23, Timm29, Timm44, Timm50, Timm8a1, Timm8b, Timm9, Timp1, Timp2, Timp4, Tinagl1, Tiparp, Tiprl, Tjp1, Tjp3, Tk1,
Tkfc, Tlcd1, Tlcd2, Tlcd3a, Tlcd4, Tle1, Tle2, Tle3, Tle4, Tlk1, Tlk2, Tll1, Tln1, Tlnrd1, Tm2d1, Tm2d2, Tm2d3, Tm4sf5, Tm6sf2, Tm7sf2, Tm7sf3, Tm9sf1, Tm9sf2, Tm9sf3, Tm9sf4,
Tma16, Tma7, Tmbim4, Tmbim6, Tmc4, Tmc6, Tmc8, Tmcc1, Tmcc2, Tmco1, Tmco4, Tmco6, Tmed1, Tmed2, Tmed3, Tmed4, Tmed5, Tmed6, Tmed7, Tmed9, Tmeff1, Tmeff2, Tmem101, Tmem106a, Tmem106b,
Tmem106c, Tmem107, Tmem108, Tmem109, Tmem11, Tmem116, Tmem120a, Tmem120b, Tmem121b, Tmem125, Tmem126b, Tmem127, Tmem128, Tmem129, Tmem131, Tmem131l, Tmem132c, Tmem132d, Tmem135, Tmem138, Tmem139, Tmem140, Tmem141, Tmem143, Tmem144,
Tmem145, Tmem147, Tmem14a, Tmem150a, Tmem150c, Tmem151a, Tmem154, Tmem158, Tmem161a, Tmem161b, Tmem164, Tmem165, Tmem167, Tmem167b, Tmem168, Tmem170, Tmem170b, Tmem175, Tmem178b, Tmem179, Tmem179b, Tmem183a, Tmem184b, Tmem184c, Tmem185b,
Tmem186, Tmem191, Tmem196, Tmem198, Tmem198b, Tmem201, Tmem203, Tmem205, Tmem208, Tmem209, Tmem215, Tmem216, Tmem217, Tmem218, Tmem219, Tmem220, Tmem223, Tmem229b, Tmem230, Tmem234, Tmem237, Tmem238, Tmem240, Tmem243, Tmem248,
Tmem25, Tmem256, Tmem258, Tmem259, Tmem260, Tmem263, Tmem266, Tmem267, Tmem268, Tmem270, Tmem275, Tmem278, Tmem33, Tmem37, Tmem38a, Tmem38b, Tmem39a, Tmem39b, Tmem40, Tmem41a, Tmem41b, Tmem42, Tmem44, Tmem45a, Tmem50a,
Tmem50b, Tmem51, Tmem53, Tmem54, Tmem59, Tmem60, Tmem62, Tmem63a, Tmem63b, Tmem64, Tmem65, Tmem67, Tmem68, Tmem69, Tmem79, Tmem80, Tmem87a, Tmem87b, Tmem9, Tmem94, Tmem98, Tmem9b, Tmf1, Tmie, Tmod1,
Tmod2, Tmod3, Tmpo, Tmprss12, Tmsb10, Tmt1a, Tmtc1, Tmtc2, Tmtc3, Tmtc4, Tmub1, Tmub2, Tmx1, Tmx2, Tmx3, Tmx4, Tnfaip1, Tnfaip2, Tnfaip3, Tnfaip8, Tnfaip8l1, Tnfrsf11a, Tnfrsf13c, Tnfrsf21, Tnfrsf22,
Tnfrsf9, Tnik, Tnip2, Tnk1, Tnk2, Tnks, Tnks2, Tnni3, Tnpo1, Tnrc18, Tnrc6a, Tnrc6b, Tnrc6c, Tns1, Tob1, Tob2, Toe1, Togaram1, Tollip, Tom1, Tom1l1, Tom1l2, Tomm20, Tomm22, Tomm40,
Tomm40l, Tomm5, Tomm6, Tomm7, Tomm70a, Tomt, Top1, Top2a, Top2b, Top3a, Top3b, Top6bl, Topbp1, Topors, Tor1a, Tor1aip1, Tor1aip2, Tor1b, Tor3a, Tox, Tox2, Tox3, Tox4, Tpbg, Tpcn1,
Tpd52l2, Tpgs1, Tpgs2, Tpm1, Tpm2, Tpm3, Tpmt, Tpp1, Tppp3, Tpr, Tpra1, Tprg1l, Tprkb, Tprn, Tpst2, Tpt1, Tra2a, Tra2b, Trabd, Trabd2b, Traf3, Traf3ip2, Traf4, Traf5, Traf7,
Trafd1, Traip, Traj52, Tram2, Trappc10, Trappc11, Trappc12, Trappc13, Trappc14, Trappc2, Trappc2b, Trappc2l, Trappc3, Trappc4, Trappc6b, Trappc8, Trdmt1, Triap1, Trib1, Trib2, Trib3, Trim11, Trim13, Trim15, Trim17,
Trim2, Trim23, Trim24, Trim26, Trim27, Trim28, Trim3, Trim32, Trim34a, Trim36, Trim41, Trim44, Trim45, Trim59, Trim6, Trim67, Trim71, Trim72, Trim9, Triml2, Trio, Triobp, Trip12, Trip13, Trip4,
Trip6, Triqk, Trit1, Trmt1, Trmt10a, Trmt10b, Trmt10c, Trmt112, Trmt13, Trmt1l, Trmt2a, Trmt5, Trmt6, Trmt61a, Trmt9b, Trmu, Trnau1ap, Trnp1, Trnt1, Troap, Trp53, Trp53bp1, Trp53bp2, Trp53i11, Trp53i13,
Trp53inp1, Trp53inp2, Trp53rkb, Trp73, Trpc1, Trpc3, Trpc4ap, Trpc6, Trpm1, Trpm3, Trpm4, Trpm5, Trpm7, Trpm8, Trps1, Trpv2, Trpv4, Trrap, Trub1, Trub2, Tsacc, Tsc1, Tsc22d1, Tsc22d2, Tsen15,
Tsen2, Tsen34, Tsen54, Tsfm, Tsg101, Tsga10, Tshr, Tshz1, Tshz2, Tsku, Tsn, Tsnaxip1, Tspan12, Tspan13, Tspan15, Tspan17, Tspan18, Tspan2, Tspan31, Tspan33, Tspan5, Tspan9, Tspoap1, Tspyl1, Tspyl3,
Tspyl4, Tsr1, Tsr2, Tsr3, Tssc4, Tssk3, Tssk6, Tst, Tstd2, Ttbk2, Ttc1, Ttc12, Ttc13, Ttc16, Ttc17, Ttc19, Ttc21a, Ttc21b, Ttc27, Ttc32, Ttc33, Ttc34, Ttc38, Ttc39b, Ttc39c,
Ttc39d, Ttc4, Ttc41, Ttc5, Ttc7b, Ttc8, Ttc9c, Ttf2, Tti1, Tti2, Ttk, Ttl, Ttll1, Ttll10, Ttll11, Ttll13, Ttll3, Ttll4, Ttll5, Ttll7, Ttll8, Ttll9, Ttpal, Ttyh1, Ttyh2,
Ttyh3, Tuba1a, Tuba1b, Tuba1c, Tuba3a, Tuba4a, Tuba8, Tubb2a, Tubb2b, Tubb4b, Tubb5, Tubb6, Tubd1, Tube1, Tubgcp2, Tubgcp3, Tubgcp4, Tufm, Tuft1, Tulp1, Tulp4, Tusc1, Tusc3, Tut4, Tut7,
Tvp23a, Tvp23b, Twf1, Twist1, Twnk, Twsg1, Txlna, Txn1, Txn2, Txndc11, Txndc12, Txndc16, Txndc17, Txndc5, Txndc9, Txnl1, Tyms, Tyro3, Tysnd1, Tyw1, Tyw2, Tyw3, Tyw5, Tzmp1, U2af1,
U2af1l4, U2af2, U2surp, Uaca, Uap1, Uba1, Uba2, Uba5, Uba52, Uba6, Ubac1, Ubac2, Ubald1, Ubap1, Ubap2, Ubap2l, Ubash3a, Ubash3b, Ubb, Ubc, Ube2a, Ube2b, Ube2c, Ube2d1, Ube2d2a,
Ube2d3, Ube2e2, Ube2e3, Ube2f, Ube2g1, Ube2g2, Ube2h, Ube2i, Ube2j1, Ube2j2, Ube2k, Ube2l6, Ube2m, Ube2n, Ube2o, Ube2q1, Ube2q2, Ube2q2l, Ube2r2, Ube2s, Ube2t, Ube2v1, Ube2v2, Ube2w, Ube2z,
Ube3a, Ube3b, Ube3c, Ube3d, Ube4a, Ube4b, Ubfd1, Ubiad1, Ubl3, Ubl4a, Ubl5, Ubl7, Ublcp1, Ubn2, Ubp1, Ubqln1, Ubqln2, Ubqln4, Ubr1, Ubr2, Ubr4, Ubr5, Ubtd1, Ubtd2, Ubxn10,
Ubxn11, Ubxn2a, Ubxn2b, Ubxn6, Ubxn7, Ubxn8, Uchl1, Uchl3, Uchl5, Uck1, Uck2, Ucn, Ucp2, Ufd1, Ufl1, Ufm1, Ufsp2, Ugcg, Ugdh, Uggt1, Uggt2, Ugp2, Uhmk1, Uhrf1, Uhrf2,
Uimc1, Ulbp1, Ulk2, Ulk3, Ulk4, Umad1, Unc119, Unc119b, Unc13d, Unc45a, Unc45b, Unc5a, Unc5b, Unc5c, Unc5d, Unc79, Unc93b1, Ung, Unk, Unkl, Upb1, Upf1, Upf2, Upf3a, Upk1a,
Upk2, Upk3bl, Upp1, Upp2, Uqcc1, Uqcc2, Uqcc4, Uqcc6, Uqcr10, Uqcrb, Uqcrfs1, Uqcrh, Uqcrq, Urb1, Urb2, Urgcp, Urm1, Urod, Uros, Usb1, Use1, Usf1, Usf2, Usf3, Uso1,
Usp1, Usp10, Usp11, Usp12, Usp13, Usp15, Usp19, Usp2, Usp20, Usp21, Usp22, Usp24, Usp25, Usp28, Usp29, Usp3, Usp30, Usp31, Usp32, Usp33, Usp34, Usp35, Usp37, Usp38, Usp39,
Usp4, Usp40, Usp42, Usp43, Usp45, Usp48, Usp49, Usp5, Usp53, Usp54, Usp6nl, Usp8, Usp9x, Uspl1, Utp11, Utp14b, Utp15, Utp18, Utp20, Utp23, Utp25, Utp4, Utp6, Uvssa, Uxs1,
Uxt, Vac14, Vamp1, Vamp2, Vamp3, Vamp4, Vamp5, Vamp8, Vangl1, Vangl2, Vapa, Vars1, Vars2, Vash1, Vash2, Vasp, Vat1l, Vav2, Vav3, Vbp1, Vcan, Vcf1, Vcf2, Vcl, Vcp,
Vcpip1, Vdac1, Vdac2, Vdac3, Vdr, Vegfa, Vegfb, Vegfc, Vezf1, Vezt, Vgf, Vgll2, Vgll3, Vgll4, Vhl, Vim, Vipas39, Vipr2, Virma, Vkorc1, Vkorc1l1, Vldlr, Vma12, Vma21, Vma22,
Vmac, Vmn1r4, Vmn1r53, Vmo1, Vmp1, Vopp1, Vpreb1a, Vps11, Vps13a, Vps13b, Vps13c, Vps13d, Vps16, Vps18, Vps25, Vps26a, Vps26b, Vps26c, Vps28, Vps29, Vps33a, Vps33b, Vps35, Vps35l, Vps37a,
Vps37b, Vps37c, Vps37d, Vps41, Vps45, Vps4b, Vps50, Vps51, Vps52, Vps53, Vps54, Vps9d1, Vrk2, Vrk3, Vrtn, Vstm2a, Vta1, Vti1a, Vwa3b, Vwa5b2, Vwa8, Vwc2, Vwf, Wac, Wapl,
Wars1, Wasf1, Wasf3, Washc1, Washc3, Washc4, Washc5, Wasl, Wbp1, Wbp11, Wbp2, Wbp2nl, Wbp4, Wdfy1, Wdfy2, Wdfy3, Wdhd1, Wdr1, Wdr11, Wdr12, Wdr13, Wdr17, Wdr20, Wdr24, Wdr25,
Wdr26, Wdr3, Wdr31, Wdr33, Wdr37, Wdr38, Wdr4, Wdr41, Wdr43, Wdr45, Wdr45b, Wdr46, Wdr47, Wdr48, Wdr53, Wdr54, Wdr59, Wdr6, Wdr62, Wdr7, Wdr73, Wdr74, Wdr75, Wdr76, Wdr77,
Wdr81, Wdr82, Wdr83, Wdr83os, Wdr86, Wdr89, Wdr91, Wdr93, Wdsub1, Wdtc1, Wee1, Wfdc3, Wfs1, Whamm, Whr1, Whrn, Wipf2, Wipi1, Wipi2, Wiz, Wnk1, Wnk2, Wnk4, Wnt10a, Wnt3,
Wnt3a, Wnt5b, Wnt7a, Wrap53, Wrap73, Wrn, Wsb2, Wscd1, Wscd2, Wtap, Wwc1, Wwc2, Wwp2, Wwtr1, Xbp1, Xiap, Xkr4, Xkr5, Xkr6, Xkr8, Xndc1, Xntrpc, Xpa, Xpc, Xpnpep1,
Xpnpep3, Xpo1, Xpo4, Xpo5, Xpo6, Xpo7, Xpot, Xpr1, Xrcc1, Xrcc2, Xrcc3, Xrcc4, Xrcc6, Xrn1, Xrn2, Xtbd1, Xxylt1, Xylt2, Yae1d1, Yaf2, Yap1, Yars1, Yars2, Ybx1, Ybx2,
Yeats2, Yeats4, Yes1, Yif1a, Yif1b, Yipf1, Yipf2, Yipf3, Yipf6, Yjefn3, Yju2, Yju2b, Ykt6, Yme1l1, Ypel1, Ypel2, Ypel3, Ypel5, Yrdc, Ythdc1, Ythdf1, Ythdf3, Ywhah, Ywhaq, Ywhaz,
Yy1, Yy2, Zap70, Zar1, Zbbx, Zbed4, Zbed6, Zbtb1, Zbtb10, Zbtb11, Zbtb14, Zbtb16, Zbtb17, Zbtb18, Zbtb2, Zbtb20, Zbtb21, Zbtb22, Zbtb24, Zbtb25, Zbtb26, Zbtb3, Zbtb32, Zbtb33, Zbtb34,
Zbtb35, Zbtb37, Zbtb38, Zbtb41, Zbtb42, Zbtb43, Zbtb44, Zbtb45, Zbtb46, Zbtb47, Zbtb5, Zbtb6, Zbtb7a, Zbtb7b, Zbtb7c, Zbtb8b, Zbtb8os, Zbtb9, Zc2hc1c, Zc3h10, Zc3h11a, Zc3h12a, Zc3h12b, Zc3h13, Zc3h14,
Zc3h15, Zc3h18, Zc3h3, Zc3h4, Zc3h6, Zc3h7a, Zc3hav1, Zc3hav1l, Zc3hc1, Zc4h2, Zcchc17, Zcchc18, Zcchc2, Zcchc24, Zcchc4, Zcchc7, Zcchc8, Zcchc9, Zcrb1, Zcwpw1, Zdbf2, Zdhhc12, Zdhhc13, Zdhhc14, Zdhhc18,
Zdhhc2, Zdhhc20, Zdhhc21, Zdhhc23, Zdhhc24, Zdhhc3, Zdhhc4, Zdhhc5, Zdhhc6, Zdhhc7, Zdhhc9, Zeb1, Zeb2, Zer1, Zfand1, Zfand2b, Zfand3, Zfand5, Zfas1, Zfat, Zfc3h1, Zfhx2, Zfp1003, Zfp1004, Zfp1005,
Zfp1006, Zfp1008, Zfp101, Zfp106, Zfp109, Zfp11, Zfp110, Zfp112, Zfp113, Zfp114, Zfp119a, Zfp119b, Zfp128, Zfp13, Zfp142, Zfp148, Zfp157, Zfp160, Zfp169, Zfp182, Zfp184, Zfp185, Zfp189, Zfp202, Zfp207,
Zfp212, Zfp213, Zfp217, Zfp219, Zfp229, Zfp235, Zfp236, Zfp239, Zfp248, Zfp26, Zfp260, Zfp263, Zfp27, Zfp275, Zfp276, Zfp277, Zfp28, Zfp280c, Zfp280d, Zfp281, Zfp282, Zfp3, Zfp300, Zfp316, Zfp319,
Zfp322a, Zfp326, Zfp329, Zfp334, Zfp335, Zfp341, Zfp345, Zfp346, Zfp35, Zfp354a, Zfp354b, Zfp358, Zfp36, Zfp362, Zfp365, Zfp367, Zfp36l1, Zfp36l2, Zfp37, Zfp382, Zfp383, Zfp384, Zfp385b, Zfp386, Zfp39,
Zfp395, Zfp407, Zfp408, Zfp41, Zfp410, Zfp414, Zfp418, Zfp422, Zfp423, Zfp426, Zfp428, Zfp429, Zfp438, Zfp442, Zfp444, Zfp446, Zfp451, Zfp454, Zfp455, Zfp456, Zfp458, Zfp46, Zfp467, Zfp472, Zfp473,
Zfp493, Zfp51, Zfp511, Zfp512, Zfp512b, Zfp513, Zfp516, Zfp518a, Zfp518b, Zfp521, Zfp523, Zfp524, Zfp526, Zfp536, Zfp54, Zfp551, Zfp553, Zfp558, Zfp560, Zfp563, Zfp566, Zfp57, Zfp58, Zfp583, Zfp592,
Zfp593, Zfp595, Zfp597, Zfp598, Zfp599, Zfp605, Zfp606, Zfp607b, Zfp608, Zfp609, Zfp61, Zfp617, Zfp619, Zfp62, Zfp622, Zfp623, Zfp628, Zfp629, Zfp637, Zfp638, Zfp639, Zfp64, Zfp644, Zfp646, Zfp65,
Zfp652, Zfp653, Zfp658, Zfp661, Zfp663, Zfp664, Zfp667, Zfp668, Zfp672, Zfp677, Zfp68, Zfp687, Zfp691, Zfp696, Zfp703, Zfp707, Zfp708, Zfp709, Zfp710, Zfp712, Zfp715, Zfp738, Zfp74, Zfp740, Zfp746,
Zfp747, Zfp747l1, Zfp748, Zfp758, Zfp760, Zfp763, Zfp764, Zfp764l1, Zfp768, Zfp770, Zfp771, Zfp777, Zfp787, Zfp788, Zfp790, Zfp799, Zfp800, Zfp808, Zfp81, Zfp810, Zfp811, Zfp819, Zfp82, Zfp820, Zfp821,
Zfp825, Zfp827, Zfp830, Zfp839, Zfp84, Zfp846, Zfp85, Zfp865, Zfp866, Zfp868, Zfp87, Zfp874a, Zfp874b, Zfp879, Zfp9, Zfp90, Zfp91, Zfp93, Zfp932, Zfp933, Zfp935, Zfp936, Zfp94, Zfp940, Zfp942,
Zfp943, Zfp944, Zfp948, Zfp949, Zfp950, Zfp952, Zfp953, Zfp954, Zfp956, Zfp958, Zfp959, Zfp960, Zfp963, Zfp971, Zfp975, Zfp995, Zfpl1, Zfpm1, Zfyve1, Zfyve16, Zfyve19, Zfyve26, Zfyve28, Zfyve9, Zgrf1,
Zhx2, Zhx3, Zic1, Zic4, Zkscan1, Zkscan14, Zkscan17, Zkscan2, Zkscan3, Zkscan4, Zkscan5, Zkscan6, Zkscan8, Zmat2, Zmat3, Zmat4, Zmat5, Zmiz1, Zmiz2, Zmpste24, Zmym1, Zmym2, Zmym3, Zmym4, Zmym5,
Zmym6, Zmynd11, Zmynd19, Zmynd8, Znfx1, Zng1, Znhit1, Znhit2, Znhit3, Znrd2, Znrf1, Znrf2, Zpbp, Zpbp2, Zpr1, Zranb2, Zranb3, Zrsr2, Zrsr2-ps1, Zscan10, Zscan2, Zscan20, Zscan21, Zscan22, Zscan26,
Zscan29, Zscan5b, Zswim3, Zswim4, Zswim5, Zswim6, Zswim7, Zswim8, Zup1, Zwilch, Zwint, Zxdc, Zyx, Zzef1, Zzz3

Transcription factor: Dpy30 (dpy-30, histone methyltransferase complex regulatory subunit)
